# 3-oxoacyl-[acyl-carrier-protein] synthase activity

Organism: Candida albicans SC5314
Source: Gene Ontology annotations
Aspect: molecular function
Evidence codes: IBA biological aspect of ancestor; IEA electronic annotation

Catalysis of the reaction: acyl-[acyl-carrier protein] + malonyl-[acyl-carrier protein] = 3-oxoacyl-[acyl-carrier protein] + CO2 + [acyl-carrier protein].

Genes annotated directly (1):
- CEM1 (fatty acid synthase): enables, IEA; IBA

Identifier: GO:0004315
Synonyms: 3-oxoacyl-[acyl-carrier protein] synthase activity; 3-oxoacyl-ACP synthase activity; ketoacyl-ACP synthase activity
Parent terms: is a acyltransferase activity, transferring groups other than amino-acyl groups
